SEPTIN10 (Homo sapiens): relations recorded in MSigDB transcription factor motif sets

SEPTIN10 has its expression controlled by ELK1; GABPA; GABPB2; HNF4A; MYOG; PAX5; PITX2.